Gene list: MERO83
Species: Homo sapiens
Database: Harmonizome dataset DepMap CRISPR Gene Dependency
Description: Pleural Mesothelioma, Biphasic Type cell line (Cancer Dependency Map)
Link: https://depmap.org/portal/cell_line/ACH-001560
Set type: cell line
Association: gene-cell line associations by sensitivity of cell line to gene knockdown
Measurement: relative cell proliferation

Genes (629):
TLE4, FUT8, KCNMB1, HADHB, RABL3, LEMD1, C1QTNF2, SEC11A, LYZL6, USP48, SIRT6, TRAPPC12, AMT, NEFM, CYP2D6, FCGR3B, NPC1, AKR1B1, FAM20B, GABRG3, TRIM40, ARHGEF4, MSANTD2, DIS3L2, PCDH1,
ZBTB20, IGF2R, ARFGAP1, MXD4, C11orf24, FN3KRP, B3GALT6, GLCE, BROX, OR10Q1, KRTAP10-11, NMB, C22orf42, PURA, ACP3, TFF3, CCDC167, UCN2, ZNRF4, SLC25A45, PVALB, EDN3, ZP1, DIPK2A, DYNC1LI1,
TMPRSS11E, TAS1R3, GJA1, SIGLEC5, GPS2, SLC28A1, RNF10, CAPRIN2, OR4A16, SPEN, PNRC1, FCMR, VSIG10, RARB, SIL1, ITSN1, HOXD3, CFL2, GLG1, PAGE2, KCTD1, OLFM4, MNDA, FBXW10B, PODXL2,
OPALIN, ZNF592, FAM204A, HHAT, SLC30A3, DOCK4, SORT1, SERPIND1, ZNF615, PCDH17, WDFY3, ALG9, ALG3, SOWAHA, FAM229B, NBR1, KRTAP5-6, CCL17, OR7A5, PTPRB, DYNC2I2, DYNC1LI2, C1orf141, TMEM220, ROR1,
WNK4, SIX2, PRRX2, ZNF611, CCL18, TNFAIP2, SYT5, RTKN, KRTAP10-8, COL2A1, ARID3C, GSDMC, CBLN3, ALG12, RUNX3, FAM194C, DACT1, TXNDC2, PARP3, DLX4, PIGR, CBX4, TGFBR2, CDRT15L2, LYPD3,
AVPR1B, FBXW10, LUZP4, FAM20A, GGT5, OR11A1, OR4D5, UNC13C, PDIA3, RBFOX3, MTMR3, B4GALT7, PHKG1, ADAMTS2, REG3G, FATE1, ANTKMT, TTYH3, LIN7B, SOCS1, ERP29, CHST3, COL19A1, CLDN12, GCKR,
CHN1, HSPA4, PTGDS, TSR3, ZNF446, ZBTB3, LGALS7, NKX3-1, SMCR8, CLPSL1, SNX29, LYPD2, PIP, LENEP, HGSNAT, ZNF530, LDLR, A3GALT2, EVI5, CAPZA3, FOXP1, ZBTB1, ARMC9, ACOX2, ZNF138,
SEC22C, EIPR1, CTSW, DDX31, OSGIN2, UGT1A7, ERLEC1, WNT5B, SCARA5, SNX20, TMEM117, TMEM98, FBXO22, PSME3, SUFU, PCDH11X, C14orf180, WDR62, ICAM2, GZMB, TTC9, AP5Z1, GOSR1, SWI5, TMEM278,
TUT7, KCNJ16, NCOR1, CWF19L1, KIF15, CELA2A, CYP4B1, FGFR1, SLC41A2, CCDC74B, SPINT2, CYB5R1, NAA40, SIN3B, TRIML2, NFKBIL1, PFKM, PMEL, GPR161, GLTPD2, ZC3H10, TM9SF3, ZNF607, MAGEB2, HSF2,
TSLIG2, EEF1E1, SMAD2, ABITRAM, POU1F1, EDC3, CNOT7, KRTAP1-1, MDK, BPNT1, PRSS27, ZNF641, SERPINC1, IL12RB2, MAL, ASB16, ZGLP1, ZNF674, TOM1L2, SH3YL1, SPMAP1, TREML4, TXNDC9, TNIK, TRIM31,
ABCA12, CTAG2, RIT2, FBXO30, PTN, EXTL3, OR8J1, TMEM119, VGLL4, APLF, AKAP19, RAB1A, DUSP1, OR5V1, PPFIA1, HES6, EML3, SFR1, TRAPPC2L, ZCCHC17, GPR50, REPS1, C1QL2, MICB, HBEGF,
HMCES, GPR3, PLCH1, TBC1D15, CAMP, RUBCNL, CABP7, TMCO6, MAGEA8, FOXN3, LYSET, PREX2, ISLR2, SLC27A4, CDRT15, PRTN3, SPPL3, ELOVL3, EXOC7, TMEM35A, SERPINA10, FOXN2, ATRNL1, ENTPD1, TTLL9,
CHRNA3, OR2T8, MDM4, TREM1, FADS3, KRTAP10-1, LCE3E, ZNF229, MAGED1, CFAP300, ZNF329, SFXN2, ALKAL1, LCE2D, ZNF679, ZNF230, WNT7A, USP17L10, CD320, NEDD4, LGALS9C, PLTP, CYS1, JTB, ASPM,
TMC3, SLC25A12, WDR91, DBX2, MYH6, CEP120, SGIP1, ZPLD1, DMKN, SNX14, SLC16A5, MIEF1, PRELP, FREY1, EVPLL, USB1, ACTR1B, KCNRG, RASAL2, AIFM2, EXT1, MIB2, TRAPPC6B, SSC4D, SCARF2,
GIPC2, NET1, NRG3, OR52J3, OTUD7B, ZNF766, SURF4, ANKRD11, B3GAT3, XRCC4, CHLSN, KIAA1549L, PTPN20, PBXIP1, ZNF34, FMC1, DDO, FKBPL, LHB, ZNF155, KRTAP3-3, ZFAND6, CMYA5, SLC25A19, SMIM8,
MAPK8, OR10K2, CDCA4, KLHL29, SEPHS1, STATH, MAF1, PABPN1L, OR8I2, XYLT2, KLC1, PNLDC1, SLC44A5, CPEB3, MYADM, VPS39, GRHL3, PRDM2, H2BC26, CREBBP, OR7C1, H4C9, PDE6G, ADA2, CWC27,
TNNT2, SHISA9, LMF2, RBMS1, USP3, RMDN3, CSRNP3, C4orf17, MARVELD3, TMEM233, TMEM170A, LRP11, NT5C1A, RAX2, FOXD4L5, C1QL4, VXN, STOX1, KRTAP19-4, SLC39A11, CD28, GPER1, SETD5, OR1L8, AMN,
OR13C2, C19orf25, GZMH, ATXN2L, MOB3A, ETFB, SLC2A3, CAMK2D, CIMAP1B, OR4K15, CFHR3, DNAJC19, FRS2, NOS1AP, KRABD5, GLRX2, WDR89, QTMAN, TUBA3E, RAD51B, B3GNT3, SLC50A1, TEAD1, MCF2L, ATP5MJ,
RBKS, ZFAND2A, SYT6, NRBF2, LSM1, UBE2T, LYPD5, KRTAP19-5, SIX5, IFI27L1, LMNA, RARRES2, PLA2G3, TCERG1L, UBTD1, SCARB1, ZBTB47, PRR29, CD2BP2, DDX60L, CPA4, C1QTNF5, TMED9, TOM1, PRRT1,
USP17L13, OR2L5, OR5F1, TMEM139, UHRF2, KMT2E, POU3F1, RIPK3, NAA80, HELZ, OTUB1, SAMD9, TMC6, VTI1A, GGTLC1, SUPT3H, DUSP23, BRAP, EN2, WDR53, CIMIP4, OR6V1, TIGD5, CEP350, KMO,
PUM3, KRTAP19-3, SPOP, SLC16A14, NMBR, ZNF778, PRB2, AP1M1, TDO2, MGRN1, ELAVL1, RXRB, PXK, DERL2, MYH7, KMT2B, PROK2, OR2S2, ALS2CL, CA8, SPATS2, CCDC93, ZBTB46, OXER1, HOXA6,
C1orf210, SLC30A6, HCFC2, GDE1, GPR39, MNT, CSRP3, CPB2, BAZ2A, SIGLEC8, NRIP2, HMX1, INTU, CNN3, ZNF517, SLC35C1, OAZ3, GABRR2, CMTR2, HSPA2, PRAMEF14, OR2Y1, DCP1B, MKI67, TMEM213,
SCG2, CRYL1, RBIS, MDC1, GSPT2, PPP1R37, C3orf38, FYB1, PLPPR2, CREB3, ORMDL2, PHF8, SLC6A6, ZMYND8, TMEM218, SPANXN5, ATP6V1C2, B3GAT2, ADGRF1, ZNF256, AMELX, PMVK, TBL1XR1, OR51S1, ZFP36L1,
IGFBP7, WBP2, DNAAF19, TGFBR1, KCNJ8, ADCK5, CRYBB2, RHNO1, E2F3, TMEM14B, IDO1, PLOD2, ZKSCAN3, CDK5RAP3, ANKRD17, AADACL2, USP1, UCN, PRMT7, FCAMR, CD1E, PIP5K1C, GRB7, KICS2, MAGEB4,
PIGK, USP54, FOXP2, TFAP2D, IL9, REEP5, ZBED6, CXCL17, MSI1, ILK, PDS5B, OR9Q2, STAM, VCPIP1, TRABD, RASSF7, CYP39A1, OR2T27, FAAP24, EML1, YME1L1, CADPS2, AMER3, FGL1, HSPB8,
UBXN1, PITX1, ANKRD26, CYSRT1
